Set: CDC7
Species: Homo sapiens
Database: Harmonizome dataset Pathway Commons Protein-Protein Interactions
Description: cell division cycle 7. This gene encodes a cell division cycle protein with kinase activity that is critical for the G1/S transition. The yeast homolog is also essential for initiation of DNA replication as cell division occurs. Overexpression of this gene product may be associated with neoplastic transformation for some tumors. Multiple alternatively spliced transcript variants that encode the same protein have been detected. [provided by RefSeq, Aug 2008] (NCBI Entrez Gene Database, 8317)
Link: http://www.ncbi.nlm.nih.gov/gene/8317
Set type: interacting protein
Association: protein-protein associations from low-throughput or high-throughput protein-protein interaction data
Measurement: association by data aggregation

Genes (43):
APP ATR ATRIP CDK1 CDK2 CDK4 CDK9 CDKN1A CDKN2A CHAF1A CILK1 CLSPN DBF4 DBF4B DIAPH1 E2F1 GPT GRHPR MCM10 MCM2 MCM3 MCM4 MCM5 MCM6 MCM7
MCMBP NRF1 ORC1 ORC2 ORC4 ORC5 ORC6 POLA1 POLA2 POLE POLE2 PRIM1 PRIM2 PSIP1 RAD18 TAF1 TOB1 UBC
